# Essential proteins

Organism: Homo sapiens
Source: Human Protein Atlas

Genes (2022):
RPL13A, GTF2A2, COX17, PLRG1, CDK4, DTYMK, MSTO1, RBMX, CENPM, SF1, PRPF8, SRCAP, RPTOR, AFG2A, CTNNBL1, POLR1C, COPS6, SMIM3, ZRSR2, CDAN1, SUPT16H, AP2M1, POLE2, WDR74, CIAO3,
UTP15, SUPT6H, MRPL36, LUC7L3, USP8, AHCY, RANBP1, EXOSC7, METTL17, COXFA4, HNRNPU, MRPS12, LARS1, TROAP, EIF3F, GPKOW, PTTG1, ATP6V1A, EIF3A, ESS2, IFITM3, SRSF10, TEX52, GTF2B, SPRR2G,
PEF1, NELFE, NOP16, MAX, CNOT1, H2AX, TRPM7, SPOUT1, RBMX2, DDX54, RPSA, CCT8, ACTR10, DLST, CPSF1, CTAGE9, KMT5A, ISCA2, NDUFB9, RNF212B, TIMM10, GTPBP4, PCNX3, ATP6V1F, NFATC2IP,
PDCD5, WDR77, SLC35F4, GOLGA6B, UBL5, SLC38A2, PDCD2, SNRNP25, WDR33, ATP1A1, RFC3, HMGCS1, RPF1, ARL2, USPL1, EIF2B3, PDPK1, U2AF2, DHX8, ADAR, CCDC163, PCBP1, RTF2, RSL24D1, METAP2,
TLCD1, POLRMT, GOLGA6D, AURKAIP1, MEAF6, CDC26, EXOSC1, CDCA5, NOP9, CCT5, LTV1, CCDC137, H2AC7, RPP38, CHMP6, PSMB3, XRN1, RPS16, CWC15, ASDURF, H2AZ1, ZNF407, NIPBL, BTF3L4, CDK12,
USB1, POLR3C, ATP5F1E, CSNK2A2IP, NOP58, SARS2, GLE1, FAM32A, SETD1A, PPIL1, XPOT, PRELID1, TAF13, BDP1, DHX36, MED14, IPO9, TAF10, EIF1AX, XRCC6, NCAPH2, CDC73, DBR1, ARPC3, MALL,
NUP160, RAD17, CCNA2, TOX4, DCTN6, SKA3, BYSL, RPE, HAPLN2, MRPL4, H2AC15, SRPRA, MRPS10, PNN, ZNHIT3, TIMM23, PARG, HYOU1, NFS1, CTPS1, NUMA1, NUDT18, GSPT1, PRRC2A, TIMM13,
VMP1, PRMT5, AK6, HS6ST1, UNC50, SNRPD3, TSG101, LSM4, PSMB2, PMPCA, VPS36, PHF5A, NPEPPS, RPS21, NOP10, GTF3C4, DDX3X, SRRM1, RFC1, INHBE, NAT10, TUBA1C, ZC3H18, UQCR11, DDA1,
GPS1, KIAA1143, RANGAP1, THOC1, TTF2, EIF2B5, PRPF40A, TIMM9, ANLN, GON4L, BANP, VCP, RPL11, RPL15, KAT5, CDC20, CEP192, UBE2L3, TOP1, ATP6V1C1, MAP4K5, DCAF1, POLR2E, GABPA, PPP1R14B,
MRPL58, MED10, SEPHS2, GFER, NRDC, TPRKB, COIL, PSMD4, CDC14C, SEMA3B, HSPA8, NRDE2, HTATSF1, AGAP5, DPH3, PWP2, BACC1, DSN1, SGO1, TMEM41B, VPS54, LRPPRC, SAMM50, EBNA1BP2, PFDN6,
GPN3, SNRPE, OPA1, PDCD11, TERF2, NOL8, NAPA, FECH, GTF2A1, POLR2K, PNISR, CCNH, KDM8, SHLD3, FCGR1A, TBCA, HMGCR, NUDC, PAM16, SSB, NDUFA2, ELP1, CIAPIN1, CCT7, MYCBPAP,
NOB1, OGT, INTS13, DYNC1I2, TUBGCP5, MDM2, PSMD3, KLC2, TAF1B, BCAS2, SEC63, BRIX1, MARS1, C2orf81, CCNK, RBM42, TOP2A, PIK3CA, RPA3, TBP, EXOC1, MAT2A, NUP133, HAUS8, CKAP5,
MT2A, INO80, ASCC3, SEPTIN7, CHCHD3, ATP6AP2, TOPBP1, RACGAP1, NAPG, SPC25, DNAJC11, SF3A2, SUPT4H1, COPS4, COG2, LAMTOR3, MYG1, CCT6A, COPB1, DR1, TBL3, RMI1, MED26, OR4A47, TIMM44,
PELP1, SF3A1, NAE1, RBM14, NGDN, TAF1A, EIF5AL1, PPP1R12A, EEF2KMT, PSMD13, CCAR1, WDR43, NDUFS2, H2BC6, BIRC5, FAM227A, PCBP2, LMNA, MAD2L1, GTF3C2, USO1, WDR5, DHFR2, PSMB1, USP10,
OS9, RUVBL1, ELP2, TPT1, CCT3, PFDN1, RRP1, DNTTIP2, TUBG2, DHX15, NUBP1, DDX24, MED11, VPS18, PSMC6, URI1, EXOC1L, SRSF6, EIF3D, POLR2L, MED7, THOC6, UBQLN4, ERH, RPL4,
MCRS1, BCL2L1, SMC4, SPON1, THOC7, TSR2, NDUFAB1, KRTAP4-3, TELO2, SEH1L, ATP6V0C, ALG10B, SMC6, XRN2, LAMTOR2, GTF2E2, MASTL, DDX59, BTF3, OR56A4, PSMB5, KARS1, SNRPB2, PSMA4, NXF1,
SKA1, TARDBP, REV3L, PARS2, UXT, RPL5, FNTB, WDR26, BNIP1, ADSS2, TSEN34, MARCHF9, PPAT, CHMP7, TIGD3, SNAPC5, SLBP, TTI2, INTS1, ELP5, MBTD1, OR6J1, FANCM, XPO1, SLC22A24,
LSM7, NAA50, FARSA, CUL3, RPL27A, ISG20L2, YAE1, CFAP54, DNAJA3, VHL, TRAPPC4, DDX51, SARS1, CARS1, H1-2, TFIP11, SPRTN, YPEL5, ZCCHC9, RPL23A, MZT1, POLR1D, DCP1A, CECR2, SUDS3,
ACO2, NUP35, SLC9B1, CRYBG3, EXOC5, WDR75, TEX10, CLNS1A, ABCE1, PLK4, TUBGCP6, CLP1, TRAIP, COG8, DDX55, PPP1R11, PYDC5, RSRC2, RPL6, COPA, ZNF207, RAB1B, HAUS5, TEFM, RRP7A,
UFD1, RPA1, GTF2H1, RNF113A, CLASP1, TSGA10, CENPA, ATP2A2, TMEM258, MRTO4, PFDN2, MCM5, AARS1, CHD4, RTCB, TANGO6, RPS23, ZNF431, SRP9, RPL32, NOC3L, ZNHIT6, UBA52, OTOGL, HAUS6,
GPR61, AKIRIN2, DYNLRB1, EIF3M, ACTR1A, COPG2, KPNA2, CENPI, RRP36, ARIH1, VPS29, RPL22, NDUFA11, RRP15, CCDC43, YPEL1, SNAPC1, PLET1, SNUPN, MCMBP, YTHDC1, NIP7, HAUS1, HARS1, SPINT1,
TRIM37, MAK16, CINP, TMEM242, RAD51C, ECT2, ALG14, NUTF2, DNAJA1, PPIA, RBBP6, VPS41, PGGT1B, METAP1, INTS6, RAB7A, DCAF7, GTF3C5, GPN1, MED31, RFC5, SCNM1, LGALS9, USP37, EIF4E,
MMS19, ATP6V1E1, TRIM43, PAICS, TBCB, OR7A17, THAP1, H3-3A, FEN1, GET3, LMBR1L, CSAG2, MRPL51, MED28, NDUFAF3, NUP54, LAMTOR4, RRP12, HUWE1, LENG1, POP4, CHAF1B, AQR, RPS3, RPL7A,
WDR55, INO80B, MED21, PRAC1, HMGA1, GNL3L, XAB2, CEBPZOS, PRC1, PPP1R7, SEC61G, PAF1, TTC1, EIF2S1, E4F1, UBE2Z, BOP1, SRF, CCDC57, MT1E, CNOT3, UBE2C, NDC1, HAUS7, PI4KA,
BUB1, POLR2D, ACTR3, NCOA4, SCD, RPLP1, NRBP1, MAD2L2, RHEB, PSMD12, RPAP1, USP7, TTC27, OXA1L, YKT6, EIF3B, SLU7, RCC1, HNRNPM, SPDL1, COPZ2, TAF7, ARPC2, ACTR8, INCENP,
GNL2, NDUFAF8, VTI1B, PUF60, EIF5A, LSM5, DDX18, RPS20, AURKA, HNRNPL, SEC22B, NUP205, PRKDC, BUB1B, COPB2, PKD1L3, USP5, CDC6, STXBP3, PSMB7, TMSB10, SSU72, WAC, TICRR, RFC4,
MDN1, SF3B4, EIF3H, SMC1A, RBBP8, RPL24, VPS35, MED4, PSMD1, PSMD11, AAMP, RPL12, MCM6, RAN, COPE, TRRAP, POLR2F, MEPCE, ELP3, LIN52, RPL17, DGCR8, CRKL, POLR3K, EEF1B2,
SOWAHC, LENG8, PTK2, YWHAZ, YRDC, IDH3A, SIGLEC11, SNRNP40, PRMT1, HJV, ALYREF, SEM1, RBM39, ZNF492, METTL14, TCOF1, GINS2, BARD1, MED18, NCAPD2, CHORDC1, CCDC12, RPL36AL, KANSL1, SLC7A6OS,
NASP, WBP1, ZNF143, H2AC8, ATP6V0B, SRP14, NUCLEOLIN, CIT, H2BC12, RPS17, PTTG1IP2, HDAC3, RFC2, WDHD1, POMP, NKAP, MAGOH, CFL1, NIFK, RBX1, CDC40, TOMM20, CCNB1IP1, RPL7L1, PCNA,
RPL31, GBF1, EAPP, AQP7, LSM10, PSMD7, USP39, CTDNEP1, POLR3B, TRAPPC1, NDUFS5, LCE5A, ZNG1B, NUP153, DYNLL1, UTP11, COPS3, H2BC13, NAF1, GGPS1, FAAP100, CHCHD1, EEF1G, TPI1, RPL36A,
VPS13D, NOLC1, CSNK1A1, TXNDC9, LSM2, CACTIN, COX11, SNAPC4, GMPS, GGTLC2, RPS18, THOC2, NDUFC2, PSMD8, NOL12, RBM28, SLC3A2, SLC39A10, RPF2, SDAD1, PSMC4, EXOSC4, RAD1, ATP6AP1, DPM3,
DAD1, ARMC7, TNPO1, GRPEL1, TLK2, FAAP24, RPAP3, IARS1, PSMD6, YARS2, NSMCE2, OR4K1, SLX4, DUXA, BRF1, TRIAP1, EIF2B2, MRPS27, GARS1, FOXD4, RPL38, POLR1G, MRPL41, SARNP, POLR3E,
CLK2, HAP1, EIF3G, HSPD1, SNRPA1, MINDY4B, TPR, SF3B2, TMED2, RPS3A, SAP130, ELP6, POLDIP2, CDC45, OR1E2, GEMIN4, ZMAT2, CLCC1, MCM7, SMC5, CHERP, PPP2R1A, UBE2D3, OR4D9, PDCL3,
TBC1D28, CKS1B, RPL8, MRPS14, TUBGCP4, PCF11, CHKA, MMS22L, C17orf58, FAM168A, TSLIG1, STARD7, MYC, ARPC4, RPP21, RMP64, RBM48, HAUS2, NCAPG, UTP18, RRS1, TAF6, SMU1, MTBP, MFN2,
NME2, POLR1A, SSRP1, RPL23, MRPL10, HSPA5, ERCC3, CENPW, SAE1, VPS25, COPS8, TUBGCP2, CFAP298, ALDOA, CDC7, CSH2, UNC93B1, DDX42, PGS1, MTOR, RPS27A, PPP2R3C, EIF4G2, DKC1, STX5,
PCID2, RAC1, NDUFB4, EP400, ANAPC11, MCM10, UQCC3, POTEG, EPRS1, RBMXL1, H2BC15, TIPIN, LSM11, GOT2, MOB4, COX5A, TRMT10C, CITED4, SLC39A7, SEC13, CHCHD2, RDM1, NAA10, ZC3H3, PSMA6,
NELFB, SEC61B, WDR3, NDUFA6, RTN4IP1, TMA16, RPS10, CHEK1, PRPF31, FBRS, VEZT, NBAS, DDX52, WDR1, DNAAF10, MED9, RPL28, SPC24, PSMG4, POLR2B, ANAPC4, CDK7, RPL3, ANAPC15, CCDC174,
RGP1, FCF1, BANF1, TUBGCP3, NDUFS8, GINS3, COG1, CCDC107, ECD, PRIM2, SHOX, NDUFB3, TOMM40, SRP68, HCFC1, SNRPF, ZBTB11, CSTF1, CCDC59, TAF2, CACNB3, CENPL, KIF4A, PYURF, POLA2,
FTH1, MOCS3, ZC3H8, KIF18A, CCNB1, FDXR, POLR3A, SOD1, PPP1R15B, NUP58, IMP3, METTL15, UTP20, RPL13, IPO7, POLR2M, TTC4, TBCC, NSRP1, ACIN1, PELO, IMPDH2, MRPL35, MAD2L1BP, EIF2B1,
RPL10, TRAPPC11, TOMM22, C2orf92, FNTA, USE1, ATP6V1D, HAUS4, SMG1, ZNF236, DDX21, PPP4C, DCP2, DENR, EXOSC6, HSPE1, SNF8, RPS12, ANKLE2, HEATR5A, CLTC, PYROXD1, WTAP, LETM1, RPL26,
YEATS4, LTB4R, RPS25, LIG3, INTS8, RPP40, MRPS7, ATAD5, NISCH, GFPT1, GEMIN2, DNA2, ANKRD35, TIMM29, PFDN5, ATP6V1H, THOC3, URM1, SMG8, CDC42, WNK1, PPP1CB, USP36, ELOC, MED17,
VBP1, SCFD1, NDC80, ATL2, DHX38, EXOSC10, H2AC4, TLE7, OR1D2, KRI1, LSG1, FIP1L1, PPA1, PTCD3, CHCHD4, ATP6V1B2, ILF3, RRN3, CPSF3, PRR20G, SNRNP200, SPATA31A6, EIF1, HMGN2, PSMA1,
TSR1, DBF4, ACTR6, GOLGA6L6, ANAPC10, VARS2, WDR18, NCBP1, CFAP97D2, FXN, SAP30BP, MT1B, ALDOC, EXOSC5, KCNJ9, BUD13, COX6B1, MED27, EFL1, KANSL3, SNIP1, LONP1, H2AC16, TONSL, ACTL6A,
LTF, POP5, SRRM2, NFYB, GOLGA8N, SS18L2, TMEM183A, CDC123, CDC16, MZT2A, NSL1, VPS28, NFE2L3, NDUFB7, EFTUD2, RPP30, ATP5F1A, BCCIP, INTS9, CEPT1, NUBP2, DAP3, MED6, TIMCC, SNRNP27,
POLR2I, CCDC86, ATP23, PPP1R8, UBA3, EMC7, RFT1, CWF19L2, NDUFB1, PRELID3B, COQ4, IPO11, PSMB6, SPDYE3, PRKRA, KRR1, WDR82, H2AC11, TUBA1B, PTPN11, MRPS18B, UQCRQ, GABPB1, SYF2, SUZ12,
CSTF3, PNO1, LCE1F, LSM3, GEMIN8, KLHL11, DDX10, WDR83, KCMF1, CEBPZ, INTS4, PC, EXOSC8, SENP6, UBA6, SEC16A, NUF2, TSEN54, GPATCH1, BRD8, UFC1, MRPS28, RPL35A, SINHCAF, UBE2O,
SNRNP70, ANAPC2, SDE2, COX7B, TCP1, KRTAP5-11, MRPL32, SMNDC1, PMPCB, RANBP2, SSX5, RPL30, RPN2, XRCC5, PAFAH1B1, NHP2, VIRMA, POLR2H, RPL9, PHAX, DROSHA, ATP5PO, TUFM, LDHA, RPL37A,
IK, CAMLG, GTF2E1, PPP1R10, TADA2A, HGS, EIF2B4, HSCB, SMR3B, DTL, H2AC17, SRSF1, CPSF4, TTI1, LSM8, RPS15A, NFYC, SNRNP48, VCL, CHMP3, RRM2, EIF5B, GUK1, H3C4, RAB1A,
NAA25, BRCA2, DCLRE1B, ORC1, SYVN1, AGAP6, DHX16, RAD21, PES1, PTMS, RPS14, CYCS, MIS18BP1, LACTB, RPP14, PSMA5, PSMG2, ORC6, RPS19, RNF4, EIF3J, UBE2L5, PDCD7, RPS6, PSMA2,
KIF18B, CMTR1, YJU2, SF3B5, SF3A3, DIMT1, OSTC, PSMA3, DNM2, UBAP1, INTS3, NACA2, BRF2, PREB, DDX11, UBA2, AATF, GART, PIK3R4, IPO13, AIRIM, YARS1, MRPL49, PSMA7, SERBP1,
TTK, NOP14, PABPC1, ELP4, EIF4A1, MRPS18A, MED22, FAU, DNMT1, PRPF18, TFRC, DHX9, CRNKL1, WDR76, TMED10, RNF40, RSAD1, KNL1, GNL3, SLC25A38, EIF6, UQCRFS1, NSA2, RPS8, SPRR1B,
PABPN1, RCL1, CENPH, GTF2H4, ARFRP1, NOL6, H2AJ, LRR1, PRPF38B, CCT2, ATR, CEP97, CDK9, POLR1B, SRSF7, NELFCD, MTREX, STX18, HAUS3, CENPT, GAR1, TAF1D, PRR13, SCAMP1, RPLP2,
DDX23, SFSWAP, THG1L, MFAP1, TUT1, OGDH, CCDC196, PFN1, CDC27, SFPQ, NPLOC4, TAF5, H2AC20, ACTR2, RFWD3, RPS2, PSMD14, NOL9, LYSMD1, UBR4, CSNK2B, NUDT21, RHOQ, LCE2C, FBLIM1,
ABCF1, SLC25A3, MRPS21, XPO5, NPAT, GAK, TRAPPC5, PTPN23, PRP4K, PIP5K1A, GSDMA, UNC119, TRNT1, DHFR, CWC25, C19orf53, USP18, VPS72, ATRIP, PWP1, RAE1, CRCT1, NOM1, MRPL24, PDRG1,
ZAN, EEF2, CENPE, PRPF3, PSMC5, GINS1, PPP1CA, WDR7, PPIE, CCT4, CPSF2, EXOSC2, WBP11, RSL1D1, NELFA, MCM2, HIGD2A, FER1L5, NUP43, OR6C6, SLC4A7, WDR25, EIF3E, MCM3, MED8,
SYMPK, VPS51, RGPD4, FARSB, ELOB, SRFBP1, GTF3C1, CSE1L, EXOC8, RICTOR, ESF1, MED30, ALG2, DNAJC8, GNB1L, KIF11, RBM22, SNAPC2, ATP5MC2, PSMG3, ANAPC1, RPN1, CHMP4B, MRPL21, POLD3,
RPL19, LIAS, MVK, ZC3H13, PRPF4, SPAG5, ATP5F1D, RPS15, DCTN5, RBM19, SPMIP11, DDX49, GTF2F1, EPOP, POLA1, PA2G4, HNRNPH1, TRA2B, ILF2, ZNF487, KMT5B, WAPL, MRPL17, ZBTB17, COPG1,
MYO18A, OR7A10, LTO1, SVBP, ORC2, JMJD6, AFG2B, RBM17, NOP53, ODAD4, INTS7, RBBP5, TXNL4B, GOLGA8R, MARS2, KRTAP4-2, COPS5, RPAIN, RRP9, MTIF2, RABGGTB, MCM3AP, UTP4, CLASP2, H2AC25,
NOPCHAP1, RPS28, SLC25A5, MRPL43, NOP2, U2SURP, TSEN2, LLPH, DDX46, CAPZB, RPS29, COG6, MRPL38, BCLAF1, NSMCE1, UBE2M, RPS5, RPL35, DCAF13, KRTAP4-11, POM121C, METTL3, PPWD1, CCNL1, GTF3A,
TXN, CDT1, TAF12, PRIM1, NAA38, GMPPB, PISD, BRAP, COG3, SBDS, EXOC2, NDUFAF1, PRCC, COX6A1, KRT8, SMARCA5, DHPS, COA5, RPL18A, ARGLU1, CD24, RNPC3, CTU2, KIN, FSAF1,
ENY2, WEE1, MRPL45, KAT8, HYPK, ATXN10, RTF1, POLD1, NUS1, CWC22, LCE3A, HJURP, ATP6V1G1, POLR3F, FBXO5, MED29, WARS2, PRDM10, MIS12, ZNF593, RNF168, UQCRC1, TEX48, ERVW-1, PDAP1,
ACTB, SUPV3L1, MRPL53, GRWD1, FBL, DCTN2, COPS2, EIF4B, RPS13, DARS1, NMT1, CDC5L, POLR1F, SIN3A, SACM1L, MRPS23, RPL27, PSMC3, KAT7, RPL26L1, SEC61A1, NOC4L, ATP6V0D1, SPTLC1, ABCB7,
PMF1, ZSCAN26, PPIL2, FDPS, SNU13, MRPS15, VPS52, FNBP4, INTS11, ZNF574, NRF1, RNF8, NUP93, MNAT1, NDUFB10, MRPL55, PGD, RIOK2, RSPH9, DDB1, GTF2H3, VRK1, HNRNPC, MRPL27, H2BC4,
RPA2, BMF, NUP155, GTF2F2, ZMAT5, STRAP, SPDYE1, EEF1A1, DCTN4, MRPL9, OSGEP, BORA, EIF4G1, NUP98, PPAN, NEDD8, RARS1, ALG13, QARS1, RPL34, MCM4, HIRA, CDK5RAP3, TIMELESS, SRPRB,
CHMP2A, NUFIP1, BRD4, RPLP0, NMD3, DNAJC17, MRPS22, CELSR2, AURKB, SMARCE1, RACK1, MYBBP1A, EIF2S2, NACA, PLEKHM1, EIF3I, ATP5F1C, CMPK1, RPS7, SMS, SKIC8, HSPA9, ALG1, RAD51D, RPAP2,
NSF, YY1, MRGBP, RPL7, UPF2, SMC2, EXOSC9, VMA22, DIS3, PLK1, H2AC6, COX20, FAM133B, NUP85, NCAPD3, PKMYT1, AFG3L2, FDX2, MRPL57, H2BC5, SF3B1, KTI12, RRM1, WARS1, GOSR2,
SNRPC, ORC3, ACTG1, EXOSC3, CDCA8, PPP2CA, METTL16, ARPP19, SUGP1, ORC5, DONSON, DDX47, SMC3, NOC2L, SNRPD1, NAA15, SRP72, SUPT5H, EIF5, DDX27, MCL1, ISY1, BUB3, RPL18, NAA30,
SART1, SRP54, RPS24, AHCTF1, DHX33, PRPF6, ADSL, MIS18A, CRCP, PNPT1, SF3B3, TSFM, CIAO1, POP7, TNPO3, WDR12, ANKRD18B, PRUNE1, TINF2, YJU2B, CUL2, TRMT5, RAP1B, GPN2, PGAM1,
SPCS2, RPS19BP1, H2BC21, H2AC12, RABL2A, DDX6, OR4C46, CPSF6, CFAP20, NUTM2A, SMARCB1, TAF1, UTP3, SUGT1, INTS5, BTAF1, ARHGEF5, NCAPH, PTMA, TAF1C, KIF20A, NAA35, WDR36, NOL11, TTF1,
EFNA3, PRPF38A, CENPK, RBM8A, NUDCD3, DHX37, ORC4, RPL39, NUP107, EWSR1, ATP5MF, COG4, PKM, SKP2, CUL1, KDM2A, ESPL1, SON, PDE4DIP, SNRPB, ELAC2, KRTAP5-7, LGALS9B, CS, H3C8,
EIF1AD, SART3, LSM14A, LST1, NPM1, PRPF39, LSM6, MRPL34, POLE, RIOK1, MRPS11, ANAPC5, ISCU, RABGGTA, EIF2S3, CDC23, CTR9, GEMIN6, PPIL4, SRSF3, URB2, HIGD2B, GINS4, SCYL1, HEATR1,
WDR64, ATP5F1B, LIN9, CEP131, WDR70, CDK2, PRDX2, NUP62, OIP5, SHQ1, SMG7, DDX41, CTCF, TBCD, DDX5, ZNHIT2, RPL21, BPTF, RMP24, RPL36, UTP6, TXNL4A, RPL10A, UBTF, TP53RK,
TRMT112, KPNB1, TUBB, TGS1, PHB1, NOL10, CENATAC, SPCS3, KRTAP21-1, STIL, PRPF19, SYS1, NDOR1, VPS37A, VPS16, UBE2I, RINT1, NUP88, PPRC1, WDR46, CCNQ, RPL14, THOC5, DDX39B, RAD51,
POLR1H, GPX4, OR7G2, IMMT, BMS1, PSMC2, ARF4, VMA12, POLR2C, SBNO1, PPP1R2, RELA, H2BC9, ZFC3H1, ABT1, TUBG1, OSBP, UTP23, CLSPN, ZBTB35, URB1, DMAP1, ZCRB1, HNRNPK, NOP56,
NVL, COPZ1, PSMD2, DNAJC9, PHB2, RNPS1, ETF1, RNGTT, POLR2G, RPL37, UHRF1, SMG6, CNOT2, POLR3D, DYNC1H1, HSP90B1, IARS2, SETD2, POP1, RNMT, ALG11, VDAC1, DDX56, CTDP1, BUD23,
NUP214, CRLS1, SRSF11, GTF3C3, SNAPC3, SPRYD4, YBX1, H2BC11, NUP50, ELL, RAD9A, TARS1, U2AF1, SRSF2, ERCC2, SASS6, TRAPPC3, OR10C1, KIF23, SURF6, TPX2, AMY2A, DHDDS, ZNF335, SDHC,
PADI6, INTS2, MILR1, SLFNL1, SNRNP35, SLC35B1, GSG1L2, SRRT, NDUFA13, SNW1, TBCE, TAF8, MRPS5, TFB2M, MRPS34, IGBP1, NCBP2, CDK1, EIF4A3, NLE1, RBM25, ZNF830, TRAPPC8, NCAPG2, SRP19,
RRAGA, NEDD1, SNRPD2, RPS11, RPS9, LAS1L, PAK1IP1, ARCN1, POLD2, SDHD, ROMO1, MRPS16, NSMCE3, TUBA3D, ACD, TCERG1, ZPR1, ATP5PB, SLC46A1, FERMT3, CHAF1A, CENPN, EXOC3, MPHOSPH10, PCYT1A,
TOP3A, DNM1L, C3orf49, GEMIN7, SKP1, GCSH, MRPS35, DPAGT1, UROD, UTP25, SNRPG, POLR1E, CIRSR, RNF20, RTEL1, NOL7, GRAP, SAP18, BUD31, EDC4, UPF1, UBE2N, SKA2, NAIP, GEMIN5,
LYRM4, DUT, H2BC8, IMP4, NAA20, FTSJ3, HRK, TFAM, ANAPC13, HINFP, SRBD1, PSMC1, VARS1, CA5A, ATP5PD, POTEI, TIMM22, POLR3H, UBA1, KIFBP, MED20, CIAO2B, CENPC, RPS4X, KIF14,
LCE2A, CDC37, GAPDH, CD300H, SUMO2, SMG5, SF3B6, NSMCE4A, POU2F1, PSMB4, PAXBP1, RTRAF, NARS1, RBBP4, YEATS2, KANSL2, ICE1, RUVBL2, DDX20, DCTN3, PTPA, DDOST
